Organism: Homo sapiens
Source: Rat Genome Database disease ontology annotations
Evidence codes: IAGP association of genotype and phenotype

Genes annotated directly (1):
- ATP5F1A (ATP synthase F1 subunit alpha): IAGP from ClinVar; IAGP from OMIM; IAGP from ClinVar PMID:23599390; 2 more

Disease: combined oxidative phosphorylation deficiency 22
A combined oxidative phosphorylation deficiency that has material basis in homozygous or compound heterozygous mutation in the ATP5A1 gene on chromosome 18q21.1.
Identifier: DOID:0111498
Synonyms: COXPD22
Parent terms: is a autosomal recessive disease; is a combined oxidative phosphorylation deficiency
